Disease: centronuclear myopathy 1
Species: Xenopus laevis
Database: Alliance of Genome Resources disease annotations
Description: An autosomal dominant centronuclear myopathy characterized by slowly progressive muscle wasting and weakness involving mainly the limb girdle, trunk, and neck muscles that has material basis in heterozygous mutation in DNM2 on 19p13.2.
Identifier: DOID:0111223
Synonyms: centronuclear myopathy, dominant; CNM1; MTMR14-RELATED CONDITION
Parent terms: is a autosomal dominant centronuclear myopathy; is a congenital structural myopathy
Evidence codes: IEA electronic annotation

Associated genes (3):
- dnm2.L (dynamin 2 L homeolog): implicated via orthology, IEA based on DNM2 (Hsa)
- dnm2.S (dynamin 2 S homeolog): implicated via orthology, IEA based on DNM2 (Hsa)
- mtmr14.S (myotubularin related protein 14 S homeolog): implicated via orthology, IEA based on MTMR14 (Hsa)
